Disease: peroxisome biogenesis disorder 7A
Species: Rattus norvegicus
Database: Rat Genome Database disease ontology annotations
Description: A Zellweger syndrome that has material basis in homozygous or compound heterozygous mutation in the PEX26 gene on chromosome 22q11.
Identifier: DOID:0080482
Synonyms: PBD7A; peroxisome biogenesis disorder 7A (Zellweger)
Parent terms: is a peroxisomal biogenesis disorder; is a Zellweger syndrome
Evidence codes: ISO sequence orthology

Genes annotated directly (1):
- Pex26 (peroxisomal biogenesis factor 26): ISO from OMIM; ISO from ClinVar PMID:12851857
